GAUCUAG
Mus musculus, miEAA, miRBase Seed family mature

microRNAs (2):
mmu-miR-344-3p mmu-miR-344c-3p
